Parkinson disease 25, autosomal recessive early-onset, with impaired intellectual development
Homo sapiens, GenCC gene-disease validity submissions

Identifier: MONDO:0957576

Genes (1):
- PTPA (protein phosphatase 2 phosphatase activator): moderate (autosomal recessive, PanelApp Australia) PMID:36073231 PMID:37448355
